GO term: phosphatidylinositol-3-phosphate binding
Species: Drosophila melanogaster
Database: Gene Ontology annotations
Description: Binding to phosphatidylinositol-3-phosphate, a derivative of phosphatidylinositol in which the inositol ring is phosphorylated at the 3' position.
Identifier: GO:0032266
Synonyms: phosphatidylinositol 3-phosphate binding; PtdIns-3-P binding
Parent terms: is a phosphatidylinositol phosphate binding
Aspect: molecular function
Evidence codes: IBA biological aspect of ancestor; IDA direct assay; IEA electronic annotation; ISS sequence or structural similarity

Genes annotated directly (10):
- BBS5 (Bardet-Biedl syndrome 5): enables, ISS; IBA
- CG44085 (uncharacterized protein): enables, IEA
- Klp98A (Kinesin-like protein at 98A): enables, IDA PMID:26659188
- sau (sauron): enables, IDA PMID:24786584
- Snx1 (Sorting nexin 1): enables, ISS
- Snx27 (Sorting nexin 27): enables, IEA; ISS
- Snx3 (Sorting nexin 3): enables, ISS; IBA
- Snx6 (Sorting nexin 6): enables, ISS
- Sptz (Spastizin): enables, IEA; IBA
- Vps36 (Vacuolar protein sorting 36): enables, IEA

Genes annotated directly: enables, IBA (6):
Atg18a, Atg18b, Atg2, CG11975, CG15602, CG15822
